Organism: Mus musculus
Source: Gene Ontology annotations
Aspect: biological process
Evidence codes: EXP inferred from experiment; IBA biological aspect of ancestor; IDA direct assay; IEA electronic annotation; IMP mutant phenotype; ISO sequence orthology

Genes annotated directly (3):
- Cnr1 (cannabinoid receptor 1): involved in, IDA (occurs in glutamatergic synapse; occurs in hippocampal formation) PMID:11516401; IDA (occurs in GABA-ergic synapse; occurs in hippocampal formation) PMID:11516401; IMP (occurs in glutamatergic synapse; occurs in hippocampal formation) PMID:11516401; IMP (occurs in GABA-ergic synapse; occurs in hippocampal formation) PMID:11516401
- Dagla (diacylglycerol lipase, alpha): involved in, IMP PMID:20147530; IDA (occurs in cerebellum) PMID:20159446; IDA (occurs in hippocampal formation) PMID:20159446; IDA (occurs in striatum) PMID:20159446; 6 more
- Fabp5 (fatty acid binding protein 5, epidermal): involved in, EXP (occurs in glutamatergic synapse; occurs in brainstem) PMID:29531087; IDA (occurs in glutamatergic synapse; occurs in brainstem) PMID:29531087; IMP (occurs in glutamatergic synapse; occurs in brainstem) PMID:29531087

GO term: retrograde trans-synaptic signaling by endocannabinoid
Cell-cell signaling from postsynapse to presynapse, across the synaptic cleft, mediated by an endocannabinoid ligand.
Identifier: GO:0098921
Parent terms: is a retrograde trans-synaptic signaling by lipid; is a trans-synaptic signaling by endocannabinoid
